Organism: Homo sapiens
Source: TFLink, small- and large-scale evidence (part 2 of 2)

Targets, continued:
FBXO9, SVIP, ARIH2, APOBEC3B, C1orf74, DUSP2, ORC5, LRP3, TRBV20OR9-2, IGDCC4, FEN1, BTG2, TUT4, LAMB3, FBXO31, FUT3, RAB11FIP3, MARCHF9, EXT2, DNAJC25-GNG10, IRF3, RPS20, SETD6, CDH24, COL9A3,
TAF7, BCL2A1, DKK1, CNEP1R1, ARRB2, RAB13, BATF, FTSJ3, NCOA2, KIF18B, SCN5A, RBFA, IFI35, WIPF2, CCDC59, FLT3LG, LRSAM1, PRIM2, ENPP7, IL1A, SH3BP5, EPHA7, CASP3, ZSCAN9, EPC2,
FAM50B, PRPF8, GAA, HSPA8, CYTH2, CGB2, SNAPC2, MAPDA, SMG9, SP1, ZNF778, MRPL54, NDUFB1, ZFP91, FARSA, MYO1D, MIEF2, TMEM74B, TP53BP1, SLC25A37, APBA3, SLC2A1, SIPA1L3, PPM1B, MAP1A,
ZNF324, DNM1, SDE2, SLC27A3, SLC25A24, HNRNPH1, TM9SF1, HNRNPK, ARHGEF37, HLA-DMA, RPL7, LONP1, CFAP68, COX14, INHBE, CLP1, RAB1B, PRSS51, C17orf107, SERPINB2, PROK2, LYNX1, GRB2, TAF6L, KIFC3,
OSBP, STK16, GMPS, TP63, KDM8, NDUFAF4, LAMTOR1, CAPN15, ZNF785, RHBDF1, MLX, ADPRHL1, CACNB3, RTN2, LTBP3, IL20, MED18, ADGRG6, JAM3, CDK2, SDC1, DNTTIP1, FHL3, RAI1, DNPEP,
FXR1, NSA2, PFDN2, LIG4, ZDHHC18, APOO, UBC, PNPLA4, WNT2B, ZFTA, TPM1, TERF1, FAHD1, ZNF700, ADPRS, HES6, KCNIP1, CKB, MOG, EMC3, SNRK, CDC7, TMEM232, LIAS, LTN1,
DOCK2, ZMYM5, ZNF276, PCNX1, PGK1, ITGA3, NECAP2, DHRS1, NUB1, TNK1, HERC2, LRP5, RFFL, RHOQ, IPO9, HLA-F, C9orf72, TOR3A, SLC9A1, XXYLT1, CTBP1, CILK1, METTL13, RHEB, FXYD6,
PTK2B, ELAC2, MAFF, SMIM5, CHD4, POLA1, STX6, FKBP5, SKAP2, BIN2, SLC25A32, FBXO38, PDLIM2, SLC67A1, SLC38A2, PSTPIP1, STX3, ZC3H18, PBLD, RBM28, DTX4, RHOF, AKT1S1, C8orf44, STARD3,
MAP1LC3A, ANKHD1, TMEM205, AFF1, DOP1B, SLC7A7, ZHX1-C8orf76, HNRNPC, HSDL2, MTHFS, ADSS1, RPS6KA5, GDPD5, SF3A3, CEP20, ABHD14A-ACY1, GMCL1, LTBP2, FAM227B, C8G, ZNF438, MAP7, AP4E1, EBP, ERCC1,
MRPS35, CLUH, METTL21A, MAZ, OGFR, NMT1, AKR1D1, MINDY1, TAX1BP3, FEM1A, PCYT1A, CPEB4, ALAD, THRAP3, TOMM22, MIDN, TMEM62, DOK4, PARP1, CUL5, NDUFAF3, SIN3A, PFDN1, TTC9C, CABYR,
WHR1, MVB12A, ASCC1, FAM174C, VKORC1, NGDN, SNX27, AARSD1, H4C1, CRYZL1, STRADA, OTUD4, USP33, COL16A1, TXNDC16, HSD11B1L, RPL8, DCUN1D2, UPF3A, DNLZ, CHMP5, LAMTOR4, CEACAM21, AP4B1, AVPI1,
TMEM176A, SLC43A2, IWS1, PXN, KIAA0930, DNAJB9, RPL9, VPS8, REG4, ZNF20, EML2, CCND1, TMEM82, PPM1J, ELK1, OSTM1, MTHFR, EDN1, ACOT13, VDR, PSORS1C1, ALOX5AP, FAF2, PTH2R, AKAP13,
STOM, FANCI, NOP2, PDZD9, ZNF623, GLB1, KLF7, ADISSP, DHX16, MAF, PRDM15, GRAMD1C, TLE1, GRAMD1A, TRNT1, CDK4, RSAD1, RPS10, DNAJB1, TEX48, FMC1, CNKSR3, THADA, ABHD14B, ITGA7,
KIF22, LMO7DN, DPP3, DCTPP1, ATOH8, PSMB7, RNF39, IL17RD, ITFG2, FBXO28, SEC24A, RTF1, TRAF2, USP42, GALNT4, RBM39, VPS18, ZNF212, FUS, KIF15, CFAP251, RILP, SEC24B, PRDM11, RFX2,
LCMT2, SIGLEC15, EHD1, FANCC, ANP32E, FA2H, AKR1A1, ARL4A, CCL1, SNRPE, UTP4, MGME1, BMP1, CUTA, N4BP2L2, GTF3C5, ALG10B, CSNK1G2, GCC2, SLC25A5, ANKRD23, SLC25A44, GTF2A1, STARD10, KAT2B,
PCCA, KLK15, RRBP1, TSACC, CMC2, ADHFE1, PPA2, REXO2, FOXM1, FLVCR2, CHAC1, ID2, NDUFAB1, FKBP4, SHPRH, TGFBI, USF1, LARP1B, IMP4, UNC119, YOD1, JAG1, PGBD2, DERL2, CAMK1G,
PRR14, MAK16, LTF, GUSB, SDK2, CEP89, PDE5A, PIK3C2B, HOMER2, GPAA1, COG2, EFCAB3, POLR2D, TAF1, TTLL6, RARS1, CCDC194, DCLRE1B, TSC22D4, PPP3R1, RP2, CPLANE2, GDI2, MIR9-1HG, NEK10,
PDRG1, GGA2, ATXN3, BCL2L1, TEDC1, TDG, LYZ, TBC1D10A, PRICKLE4, CHCHD2, UQCRH, NUDT8, ZNF775, NR1H3, TIMM21, COPS5, SF3B6, CEBPB, SUPT6H, CYRIB, LPAR2, CMSS1, ADD3, MIS12, PSAP,
KCNIP2, GEN1, ACSBG1, COMTD1, HMGN5, PMP22, FBXO48, FUBP1, NUP160, BLOC1S6, LYSET, LMTK2, RPS27L, RPL36A-HNRNPH2, SYNE2, ECE1, PNCK, MAP3K7, ZNF843, XPR1, ACSF2, PFKFB3, CTNND1, SF3B5, PRMT2IP,
NAB2, CASP2, SLC39A13, NR4A1, IKBKE, GRB10, COIL, GOLM2, HNRNPA2B1, LSM2, TMED10, AJM1, SLC67A1-AS, F13A1, USB1, NAB1, CD82, MNDA, SF1, INTS15, EPHB3, MARCHF7, COMMD5, BRCA1, VPS36,
AQP9, NINJ1, SGCA, EXOSC8, ATMIN, ALDH1A1, VPS50, PPP6R3, POLE, CATSPERD, KDM5A, ITGA5, BTBD10, CSHL1, SRA1, TMEM92, MAPKAPK3, ULK3, PRKCZ, IGFALS, P2RY2, CCDC83, FNIP1, NPAT, EMG1,
ZEB2, GRP, PRKCSH, SZRD1, ACOX3, DUSP1, RAC3, BTF3L4, CEACAM1, XKR8, SNX25, NSMCE1, CDH23, ZNF177, TCTA, VILL, CXCR4, RBM22, SCRIB, KCTD14, ASMTL, FBXO6, SLC9A5, RUNX1, TAB1,
USP54, HYCC1, SLC12A9, EIF2S2, DENND3, INPP4A, LYN, SEMA3B, RNASEK-C17orf49, S100A14, SOCS3, CBR4, PSTK, RMND1, SGTA, ZNF207, MED12L, USO1, EEF1AKMT2, KCNE1, ZHX1, DCAKD, RPL5, CCT3, RNF214,
GPR160, MECR, KDM3B, COPS7A, QRICH1, SNX16, PWWP2B, TLE3, DKC1, SCD, TMEM222, ZCCHC4, MAD1L1, KMT2B, PLEKHG2, CALCB, MEPCE, RFK, C9orf85, DMAP1, FCRL4, POGZ, NCKIPSD, CCNJL, LYL1,
UIMC1, TEX53, EXOSC5, SLC39A1, HPS1, MFSD8, ATP6V1G2-DDX39B, AKAP8L, ISG20L2, NFYA, CREBZF, UBE4B, MTX1, LZTFL1, BICD2, ZNF689, PRPF18, GPRC5C, GRIN2B, ITGB4, MICAL2, EDC4, EVL, UQCRC1, USPL1,
GSE1, PPM1G, PTTG1IP, NLRX1, GALC, RBM45, CLIC1, PPFIBP2, UBXN2B, MAEA, NEDD9, NUP205, G2E3, PSMB8, MAD2L1, DHX34, COQ7, TM2D3, NEURL3, EZH1, TESMIN, TREML4, PCM1, PARP14, RSF1,
GRM7, MLANA, CERCAM, VTA1, LRRD1, CCDC30, HUS1, CSNK2B, H2AC21, CXCL8, STK11IP, SCO2, TNFRSF10C, STRN4, B4GALT3, ECT2, SMPDL3B, USP41P, DDX55, DHTKD1, CDC42SE1, COL27A1, RRP9, ING3, BAZ1A,
ZNF574, MRPS18C, PHKB, GTF2IRD2B, SLC36A4, CNDP2, CD79B, SP3, UCK1, PALM3, STK17A, RASSF1, ITGA1, TMX4, COX7B, MISO1, PNPLA2, C2CD5, RPL10, ELP1, LRATD2, ZNF282, DLEU7, TK1, PIH1D1,
NSMCE2, TMOD3, NPC1, MAN2A2, ZCCHC9, ADRM1, CFAP43, PHB1, NFATC3, TEX264, IL31RA, PLD3, EFEMP2, RNF114, IPO13, U2AF1L4, DARS1, ZNF354A, WDR83OS, VDAC2, IRAK3, BRINP2, STIP1, TRAPPC3, DHDH,
ANKRD36B, FPGS, JMJD6, FFAR2, ATP2B1, ENGASE, TAF9, GNA13, CYS1, ASIC1, PIK3R5, NAGK, CCDC107, PYGO2, RASSF5, IP6K1, TIGAR, DUSP16, CCDC42, C15orf61, MYG1, SLCO5A1, RBM15B, COMMD8, IP6K2,
RBBP6, FAM219B, MON1A, KLRG1, KARS1, PPAT, TRAPPC5, CABP1, CDCA3, PTGS2, NDRG4, ZNF784, REL, NAA15, ATF7, FNIP2, CCDC47, ATL2, MED29, SLC25A21, CLTB, CHRAC1, EIF3D, AHCY, MTA2,
SPHK1, PRMT3, SPEG, CAPN2, ZFAND4, NDUFB10, BAP18, GDPGP1, DOLK, UBE2L6, AIFM2, UPK3BL1, TMEM167B, DNAJB4, MREG, WDR41, WIPI1, METAP1, ZNF512, TMEM121, KAZALD1, TLR5, FARP2, ZP2, RDH10,
VMAC, FAM53C, KDM1B, JUN, ANTXR2, KCTD18, CRY1, CDK18, LRRC37B, TECR, KIF2C, RBIS, KDM3A, TP53I11, OS9, OGFOD3, BIRC2, CNIH3, FABP5, CLN3, HIF1AN, KCNC3, TTYH1, TMEM161A, PRIMPOL,
UBE2J1, TBC1D9, TSHR, INPP5F, AFTPH, CATSPER1, POLA2, VARS1, MTHFD1L, TFE3, GCNT7, FBXO3, TDRD7, GPIHBP1, DET1, KANK3, VCP, MNT, RPS19, EPB41L2, CYREN, C16orf54, COPE, ATG4B, NDUFB11,
TOM1, IRF1, CRACR2B, NDUFB7, NFATC1, PCDH7, YWHAG, RPS3A, MAST1, OTOP2, IGLV9-49, CYBC1, ZNF761, GGA1, CNGA4, NFKB1, ETS2, ASH1L, LPP, CXCL1, UBE2Q1, SF3A2, CLIP1, SIAH1, TXLNG,
DTD1, COQ2, PCBP4, PLEKHH1, NCF4, METTL16, LPAR1, BMI1, SLC22A4, TCEANC, PTK7, RPL41, NR2E1, ISG20, ATF1, EIF1B, IFITM3, WIZ, WNK1, SERPINA1, PPP2R5E, ARSG, PLK2, TUBA1C, CDH7,
CASP10, OSBPL8, CNIH1, ACADVL, RAB40C, PTMA, MRTFA, EIF4EBP3, C1orf167, GUK1, INPPL1, RPS16, VRK3, AQR, FXYD2, DCAF13, EMC6, MRPL34, PAFAH1B1, YDJC, CCAR1, PHF1, ESS2, PRPH, BLOC1S1,
KLF16, SHARPIN, OVCA2, ZNF766, RHPN1, FANCA, SETD5, BUB1, ABCG8, MTERF1, VPS37A, MDM2, ZFP91-CNTF, CTNND2, TSSC4, PCNT, TXNDC12, VBP1, NABP2, TP53, SETD3, TMEM91, ABCF2, TAF12, TINF2,
NECAB2, MZT2A, PLCB1, CCDC126, SIGLEC5, COL1A1, AP5B1, TXNIP, HSPB6, TWSG1, E2F3, EFNB1, POLR2F, RABGAP1L, CCND2, ADGRF3, ARL4C, RGL3, SOCS7, ARRB1, SQLE, CEP250, AFG2B, KDM2A, KRTCAP2,
PINX1, ADGRE5, TRIM14, CAPN12, ATXN7L2, ASAH1, RAPGEF1, TOR1AIP1, SEMA3F, MED12, XRCC5, RAB7A, NCR3, GFM1, USP11, RAD23B, C6orf52, TTLL4, SMPD1, RPS25, TK2, SAP30BP, SNRPD1, LRRC23, LOC100505841,
GDF5, GTF2I, RPLP2, XKR9, NUDCD3, CNOT7, TIGD5, PLXNB3, MOK, LEPROT, SNX3, ENO1, SRSF4, TRAV8-2, PPARG, SNAPC1, PSMD11, FAM135A, ATP6V0D1, AGTPBP1, PJA2, TTN, ARL2, BTG1, PIPOX,
VCPIP1, MSX2, SPPL2A, GON7, SH3RF2, HDAC2, ATF7-NPFF, ALG3, UTP15, MAPK9, HECTD1, RHOBTB3, TENT4A, CIITA, PPP2R5B, PLAC9, GBA2, PSENEN, FKBP1A, MPST, TMC5, CGB1, ATP2C1, RAB33B, LPCAT4,
STARD3NL, LMAN2, POLQ, PHF24, IL12A, INKA1, JOSD1, CHD2, SMAD4, PRICKLE3, ARF4, VWA7, MIS18BP1, ARHGAP26, GRAMD1B, AIRIM, TPMT, TATDN3, SEC22A, MLXIPL, CYSTM1, AKAP1, GCLM, NFE2L2, C4orf46,
C4orf36, AQP11, WBP1L, TIGD2, EEF1G, RPL26, PIGQ, SGPL1, SLC9A4, SUGCT, ZNF592, MPND, ENPP3, PADI2, SSH3, TRAPPC12, VPS9D1, ZNHIT2, ERN1, OSM, DEF6, CBX4, RPSA, INO80C, MRPS12,
PEX1, ZNF213, P4HB, ITGB2, TET2, VEGFA, FNDC8, ADAM32, ZNF616, BATF3, SAMD10, SPACA6, MAP3K6, TIGD6, SESN3, OCIAD1, MIIP, GPATCH11, WDR26, PPP5D1P, CLEC12B, SLC22A16, ATP13A3, ZNF852, PABPC4,
BBS12, ATG12, VPS13D, NDUFA11, MATR3, SARS2, SCAI, C18orf21, DSE, PLXDC1, ADAM28, PDPK1, OXTR, PFKFB2, MSL3, ZNF425, CLDN16, PDE4D, PDIA6, SSNA1, SAFB2, DHX38, TRGV4, ARID5A, YIPF6,
GSPT1, SPART, ADAM8, DIS3L2, TTK, FRG1, NR2C1, GNL1, TG, GGCT, OPRM1, ZSWIM4, MAJIN, SLC38A12, NOC4L, CIB2, RASAL3, ELAVL1, TTLL12, ECSIT, RTF2, MFGE8, TOMM7, MTDH, ZNF687,
CDK14, ELMO1, C1QTNF1, NUCB1, MAP2K3, CANX, HYOU1, DLAT, NDRG2, ZNF782, TCTN3, CDKL3, CHRNA4, USF2, C1QTNF6, CIAO3, CDCA5, ZBTB35, ALOX12B, SRRM2, CARMIL2, PUS7L, PPFIA2, S100A7A, DMAC2,
PRCC, PRICKLE1, PPP1CB, RTL5, MGRN1, ITLN2, PMFBP1, DGKZ, HAX1, CD59, MIA3, STAT1, NLRP12, CCDC85A, CA2, FAAP20, CAND1, PRMT5, POLM, LIPA, STAG1, SPPL3, RAG1, ACTR1A, CALM2,
INTS5, APP, YJU2, MTFR2, CA12, CABIN1, SYMPK, ZNF808, CCS, ZSWIM6, ZNF487, ABHD4, PON1, MED4, LMBRD1, FXYD3, RPL11, B3GAT3, SRSF2, LPAR6, CLASRP, ABCD3, GPD2, SMIM13, NCBP2,
ATG2A, SEMA4D, RETREG3, EIF1, NVL, GRAMD4, PITX3, PGM3, FLI1, RPP40, NDUFS2, CDC45, C6orf89, NPAS2, RNF141, SSH1, APBB1, CNOT1, MON1B, SYT9, DHRS13, DTL, EMC2, KLHL23, PITPNM3,
PTK6, RTEL1-TNFRSF6B, ST3GAL5, HSPD1, SKIL, SLC37A3, SIRT4, OSER1, LACTB, RHEBL1, BLCAP, SLC9A7, ZEB1, CCNK, RPL10A, NPAS1, NCBP1, GSR, HMGN1, OR8D1, RPS28, TUBB8, GAS7, IPCEF1, MAD2L1BP,
ATXN7L3, PDE2A, SYN3, HDAC7, GALNT15, RBM10, INTS8, SRP9, PATZ1, RFX5, PCNP, TMEM192, SDHB, FGF7, PPM1H, PIGH, ZSWIM8, APOC1, RAD51D, PHKA2, SYNE1, STAT6, ACTR1B, TSPAN11, CHGB,
ATP6V1G1, NEMP2, SH3BP2, TRMT61A, GPAT4, RNF146, BCCIP, PLEKHJ1, PSMD7, HID1, B4GALNT1, RMND5A, SYNGR2, MYL6B, SNX1, RNF5, RNGTT, GALP, TMEM52, NECTIN2, RIMKLB, MATN1, CENATAC, TFB1M, SHOC2,
PICALM, TUSC2, IL1RAP, ANKRD39, PPP4R2, RPL32, VPS13C, ZNF491, RPE, H2AC6, TRAF6, TPRG1, PRKAB1, PEMT, ZNF383, MORF4L2, NIPBL, DUSP5, ESYT1, DRC3, EFNA5, AEN, KIF13A, STAU2, SULF2,
LPXN, COQ10A, CEP170, UROD, PSMD6, POLR2H, RNF166, FCHO2, TRIM39, NAA60, AHSA1, ARAP1, TNFAIP8, EEF1B2, H6PD, UBE4A, SLC13A5, SLC25A25, PFKM, CNTN2, RAB17, FAM76A, FGD6, SLC1A6, TMPO,
TAB3, STYK1, KPNB1, ANKRD42, KLHDC8B, ZSCAN10, CCPG1, CIMAP1B, TMEM179B, CCDC61, PNPLA1, ZNF559, GBF1, SYTL2, ABHD17B, ZNF43, EXTL3, HOXC6, ZNF33A, AP1G2, LSM11, RPL23A, SAT1, SELENOM, KRTAP12-2,
NBEAL2, PRMT1, IL12B, CALY, BORCS5, SFMBT2, CFAP276, TNNT3, CTDSPL2, ZG16B, UBR7, PTPRA, NDRG1, DIPK2A, ITFG1, LETM2, ZNF814, DUSP11, NCAPD2, MXI1, CDK3, DHX58, ITGAM, STXBP6, C1QBP,
HSF1, CAPS2, ITPR1, PGLYRP2, ABI1, SIAH2, GMIP, CCDC88B, PPP6R2, OSBPL9, CREB1, BAZ2A, TCF25, CLCN1, PCBD2, GALNT12, PDIA3, OARD1, EEIG2, CENPX, GNPTAB, NTRK3, SLC4A5, UQCRQ, FAM229B,
TFAM, SLC3A2, INPP1, TLK1, MYO19, ITSN2, MLEC, AP4M1, MRPS24, IL2RA, SH3TC1, FASTKD1, CFAP410, CD72, TBC1D16, PHF11, VSIG10, GM2A, RPL23, ADGRD1, ZGRF1, GTPBP2, ARHGAP31, ZNF524, MISP3,
SNAI2, SLC6A6, TBC1D25, RAB26, TRAV8-6, ZNF24, NMUR2, CFAP418, RRAS, ZFP36, LCLAT1, VPS26C, BHLHE40, S100A11, SP6, ALPL, FBXO24, ETF1, SLC25A45, LCP1, KCNT1, ARMH3, NKTR, FSCN1, VEZF1,
ELK4, HMBS, RPL17, TREM1, SRSF9, TRAPPC14, CARM1, HSPE1, COX7C, ALG5, UPF1, HLA-B, SMIM29, CATSPERQ, AMZ2, ASNSD1, IGLV3-21, LEPR, BICRA, PARP12, ADAMTS17, CAMK2D, TEKT3, CORO1A, RALGAPA2,
BID, ZC3H10, ASB14, CABLES2, ABCA2, RASGRP4, BAIAP2, ADGRA3, STXBP3, ZNF674, GRM1, BEST1, SEZ6, USP4, CAPN7, AP5S1, SARM1, NUP107, CAP1, ISOC2, ATXN7L3B, ZDHHC23, OSGIN1, STAM2, YARS1,
SOAT1, DTWD2, RPL15, FRMD4A, SPESP1, PACS2, TNFRSF10A, RABAC1, POLR2J3, HOOK2, MRPL10, VMP1, MDH2, POLD1, SMAGP, PGAP2, CARD16, ZBED8, AP4S1, IRF9, YPEL5, STK38L, NT5C, ANKRD54, COL9A2,
ARHGAP45, SIRT3, SUV39H1, FAM32A, ELMO2, ARRDC3, AGFG2, LMTK1, ASB6, DESI1, CYTH1, SUOX, CSNK1A1, GRWD1, ATP5PF, PSMF1, B4GALNT3, CXXC1, LSP1, TEX261, TM6SF2, PIGC, ADAM9, SUN5, ABCA3,
DOP1A, RNF44, SLC25A30, TADA2B, CLPB, BOC, HNRNPL, BCL7C, SNORC, ALKBH2, ERCC4, HAUS3, USP39, ESRRA, GORASP2, RWDD2A, LUC7L2, B3GALNT2, H2BC4, PTGES2, COBLL1, UBAC2, ILF3, MME, ATP6V1E2,
ZSCAN29, PIP4P1, TMEM248, TPP1, MAPK14, MSMP, ZNF627, INTS12, TSC22D2, MAF1, MAPK3, TDP2, TENT4B, RAB27A, ZNF488, GPR137, SYCE2, COX5B, CALD1, SLC12A6, NRDE2, LTBR, TBC1D10B, C16orf46, LSS,
RPEL1, AARS1, ZFAND5, PLGRKT, ITPR2, WDR90, CFAP20, SLC30A5, USH1G, DESI2, NMUR1, NIPSNAP2, RAPGEF6, SLC16A8, COX7B2, IKBKB, IFRD2, NNMT, ADAD1, PSMC3IP, SLC16A5, PITPNC1, MRO, PSMA1, ATP5MC2,
CREB3L2, IFRD1, CREB3L4, DYRK4, SERPINB8, TLR1, PLEKHB2, RCOR3, WFDC3, NOL12, GORASP1, ZNF580, PEX5, NECAP1, MMP11, ERLIN2, KYAT1, MEAF6, SNED1, SMG8, JARID2, CXCL2, SLC16A13, RINL, APAF1,
PRIM1, PPP4C, USP2, TM2D2, DOCK5, TRABD2A, CHCHD10, KCNAB2, PTDSS1, KCNG2, TNIP1, AATF, GTF2H5, FRMD3, RETREG2, SPRYD4, DEK, MARCHF3, IDH1, TAF1C, NPHP4, CEP85, RPS19BP1, RMP64, RBBP4,
ZNF862, PLOD3, ACTB, SGO1, ATP6V0B, PLEKHG5, DNMBP, FAM133B, MEF2C, OMA1, SCGB1C2, NSMF, TSNAX-DISC1, SLC29A2, PA2G4, DVL1, TTC13, TTYH2, LY6G5C, ARHGAP40, UNC13D, SARAF, BCL3, ALOXE3, RB1,
CFAP54, ELF2, HSPE1-MOB4, LBR, GPR21, BCAM, EGR2, CDC25A, AHCYL2, CLCN3, APEX1, TMPPE, OSMR, DCPS, RHOA, RPL13A, R3HCC1, KIF3C, LMBRD2, TOMM40L, HAGH, RAB10, PLIN5, BCR, CHIC2,
ATP23, ZNF789, CPLX2, COG6, ABR, PCDH1, CDADC1, MDM4, KIFC1, MTTP, TMEM208, TMEM65, RCAN1, EARS2, SFXN5, H2AZ2, ARHGEF10L, SAXO5, MYDGF, SPAST, CDC25C, OR10G8, TRMO, ISCU, FAM187A,
ANAPC15, MAGOH, AAMDC, SHC1, SEMA6B, HNRNPUL2-BSCL2, IRGM, ANKRD33B, UBE2S, CTDSPL, ICA1, ARHGAP4, CKLF-CMTM1, ZDHHC19, ZNF284, PRKAR1A, MYO18A, PPFIA1, PRDM5, SLC5A6, TAPT1, MAPK1IP1L, ROBO1, ADAMTSL5, HSPA2,
TLDC2, NME1, SNRPD2, CAMTA2, TAFA2, TIGD3, FBXL8, ARMC8, PSMD3, NKIRAS2, FCHSD2, PLCD3, STT3A, ATPAF2, CZIB, CEBPG, TSNAX, PPP1R3E, BTK, USP36, MAML2, RNASET2, S100A8, PRPF39, KLC2,
PPP1R12C, HSD17B14, ADM, TMEFF1, METTL3, SARNP, SLC11A1, NOP56, PIP5KL1, CCDC157, SMIM12, AAK1, CSF3R, WFDC11, WHRN, FPR1, NR3C1, INTS7, LRRC46, UBE2H, LPGAT1, ODF2L, EID2B, IQSEC1, CGRRF1,
CLEC2D, IRAK4, DCAF12, ATP6AP2, SLC60A1, HELQ, CPNE8, HDLBP, ANKRD27, PKMYT1, DHRS4, MSRA, ESPL1, C1R, C2CD2L, METTL25, PTGR1, TIPIN, RAB31, MICALL2, VIRMA, SCRN2, RPL35A, IGBP1, AXDND1,
ZCWPW1, HNRNPM, DNAJB13, HSPA14, PPP1R11, SERP1, SETX, WDR18, SEC22C, NEU4, TMEM106C, STAB1, PIBF1, TTC31, FOXO4, RGS20, KHDRBS3, RAB32, YWHAQ, WDFY4, STRIP1, ZNRF1, RIPOR1, ARID2, GASK1B,
PYCR2, TMEM176B, DENR, DNAJB12, HNRNPD, USP22, G6PD, CRELD1, TYSND1, CDNF, ARHGAP1, CFAP58, MOB3A, ZDHHC5, TRIB3, ZNF251, GLRX2, MAPKAP1, WDR1, ELF1, FYN, SECTM1, CALCOCO2, MAP1LC3B, THAP7,
ACP6, CELSR2, RPL19, DDAH2, FHAD1, TNRC18, ZNF713, DLG1, ZNF398, RNF19A, PAX3, POLR1F, KDELR1, SVIL, ARMCX4, ACTN3, CENPS, FXR2, NRXN2, CHD8, IRF2BP1, TBCCD1, PRC1, TMEM70, POLR2A,
YIPF1, MAPRE2, SECISBP2, HTD2, RNF181, INMT-MINDY4, TREX2, LEFTY1, DNAAF19, CLCN4, XPO5, HGSNAT, IL6, DNAAF1, HNRNPF, SIRPD, CNTRL, NR1I2, RFX1, GSTA5, UBXN8, CPED1, CKS1B, FNTB, FKBP3,
LYSMD4, ASDURF, GINS4, PRUNE1, LIMS1, DEDD2, CDON, NFX1, CUX1, BABAM2, MBD4, STIM1, C1orf52, PCNA, HEBP2, CDH2, TIMM29, LDHA, MATCAP2, SFXN4, ELMOD3, CENPS-CORT, TP53BP2, MCM6, RALGAPA1,
HNRNPU, PIEZO1, ATG5, NAE1, CKLF, CRELD2, SMC4, ESAM, SUCO, IFT122, CNPPD1, NUP153, NIT1, METTL25B, ATP6V1G2, ADAM11, RPL17-C18orf32, CNIH2, ARHGAP22, DEPDC4, DCAF7, PRPF6, CHKA, ETHE1, FAM234B,
CCDC142, APH1A, IL1R2, CFAP65, WDR83, EGLN2, RUSC1, PIGW, TEPSIN, NUDT3, SLC2A9, CUL4A, WDR73, HBEGF, DDX46, KAT6B, GBA1, C1QTNF9, SLC7A6, BRWD1, RMC1, CDH26, PRKDC, KANSL1, P3H1,
CIRBP, LARP7, MARCHF6, PRPF19, FAM162A, DDN, ARPC3, PSMB9, MINK1, RNF123, BAG6, INTS11, SCAND1, KMT5C, SMTN, CDK12, DTYMK, NXT1, RBBP7, EXOSC9, MCEMP1, SDC2, LRRC34, ANKMY1, GRPR,
FDX2, UBA1, DSCAML1, M6PR, DBNL, ZNF846, MKS1, SPSB2, ANKRD40CL, C19orf38, HEATR5B, BBLN, SLC36A1, FAM161B, RBFOX1, C18orf32, FDXACB1, PAIP2, OPA1, P2RX4, C4orf33, PSMD14, FBXL9P, ALAS1, EIF3F,
UQCC2, POR, CA11, ZFP36L1, NHP2, SATB1, IMPDH2, SLC35E4, PDS5B, MED14, SFR1, CDC37, SS18L2, CHKB, HPCAL1, RETSAT, PROSER3, ATP8B2, NEURL2, SLC4A9, E2F1, BRPF3, RAD17, EHD4, ZNF839,
SERPING1, DMRTC2, REV1, SCGB1C1, ZFYVE28, SMARCD3, SLC35E1, COTL1, DUSP13B, IGLV1-47, ST8SIA2, DDX42, CPNE1, DNAI4, SPOCD1, MIF, CIZ1, ZNF254, LRP4, MCOLN1, SRSF10, RXRA, ZNF638, LYRM9, RIOK2,
EFTUD2, DHX8, CBX5, TOP1, SELL, SH3RF1, PER3, HM13, SLC14A2, UBFD1, RAD23A, SLC30A4, MST1, EXOSC6, NIPAL3, CXXC5, TBC1D9B, GRK5, HEXIM2, TBC1D31, ZNF268, MATK, DDX23, TYW2, CDC25B,
SHOC1, AAAS, ANKRD63, DOC2A, MBD6, PXMP2, IFI16, SAMD8, NDUFS3, RPRD1B, COX4I1, SIPA1L1, PSME2, PVRIG, SSU72, TBCC, GLIS3, ANKRD46, TMEM143, HYCC2, GARS1, CLOCK, IFI30, CHP1, DNAJC8,
MECP2, TIGIT, ABLIM3, TSLIG3C, DRC12, EFHD1, RRS1, FAAP24, NOTCH4, GPR108, SMAD6, LCP2, TUBG1, GMPR2, MMACHC, GNAT1, ATP1B1, KLHL22, IFT27, NOS3, SCAF4, RNF14, FIS1, CLTA, POMT2,
CNPY2, HIGD1A, TACC3, AAMP, PCCB, F12, MOV10L1, TMEM156, ZNF526, CAMK2G, TBC1D2B, ZNF343, POMK, WDR91, CSNK1E, SRCAP, CD55, ZBTB37, ST3GAL1, ZNF581, MEF2D, MRPL17, CD2BP2, ZNF329, GZF1,
CFAP69, HSD17B10, MYO7A, FLNB, DENND2B, RFXANK, SMARCD2, ANAPC16, MYL1, SPAG9, TIMM10, GCHFR, GNG2, SLC60A2, NEDD8-MDP1, CEP120, EIF3H, ERLN, SPOP, TECPR2, USP47

Transcription factor: MSC (musculin)
